Disease: trichorhinophalangeal syndrome type II
Species: Homo sapiens
Database: Rat Genome Database disease ontology annotations
Description: A syndrome that has material basis in mutation of the EXT1 and TRPS1 gene which results in multiple exostosis along with short stature and cone-shaped ends located in epiphysis. The disease has symptom sparse scalp hair, has symptom thin upper lip, has symptom rounded nose.
Identifier: DOID:4998
Synonyms: acrodysplasia V; chromosome 8q24.1 deletion syndrome; Langer-Giedion syndrome; LGS; trichorhinophalangeal dysplasia type II; trichorhinophalangeal syndrome type 2
Parent terms: is a autosomal dominant disease; is a Trichorhinophalangeal Syndrome
Evidence codes: EXP inferred from experiment; IAGP association of genotype and phenotype

Genes annotated directly (1):
- TRPS1 (transcriptional repressor GATA binding 1): EXP from CTD PMID:11708946; IAGP from ClinVar PMID:11112658; IAGP from ClinVar PMID:25741868
